Set: Lymphedema-distichiasis syndrome ORPHA:33001
Species: Homo sapiens
Database: Enrichr library Orphanet Augmented 2021
Set type: genes associated with a disease
Resource: http://www.orphadata.org/

Genes (101):
FERMT2, ARHGAP23, SRPX2, GPX8, PARVA, MMP2, FOXL1, SERPINE2, NR2F1, MATN3, SCARA3, CAV2, NTN4, FHL2, CAV1, SRPX, AFAP1, HSPG2, EPHA2, TWIST2, GDF6, LAMB1, LTBP2, FKBP9, CRIM1,
GLIS1, NGF, IFNWP19, IGFBP6, GNG12, EFEMP1, HTRA1, DKK3, PAPPA, ADAMTSL1, TBX18, SYNC, PLOD2, COL1A1, LARP6, BDNF, GPR176, P3H3, FOXD1, PTPN14, SNAI2, COL12A1, SERPINH1, COL5A2, ANTXR1,
VEGFC, RND3, CHST3, TWIST1, TGFB1I1, COL4A2, COL5A1, FOXC1, CCN1, NNMT, NR2F2, FZD8, ARSJ, HRCT1, GLT8D2, SYDE1, RAI14, GLI2, NID2, WWTR1, BNC1, SPOCK1, AXL, STC2, FOXC2,
EHD2, CAVIN1, PLAT, DKK1, FBN1, CCN2, KIRREL1, CAVIN3, LOX, FRMD6, AMOTL2, EVA1A, PLS3, FKBP10, FN1, FLNC, PXDN, TPM2, CALD1, COL4A1, SERPINE1, BGN, FGF2, LOXL2, FSTL1,
BMP1
